Organism: Mus musculus
Source: Gene Ontology annotations
Aspect: molecular function
Evidence codes: IBA biological aspect of ancestor; IDA direct assay; IEA electronic annotation; IMP mutant phenotype; ISO sequence orthology

Genes annotated directly (3):
- Cygb (cytoglobin): enables, ISO
- Cat: enables, IDA PMID:10617683; IDA PMID:12521604; IDA PMID:12646716; IDA PMID:15317809; 8 more
- Gpx7 (glutathione peroxidase 7): enables, IEA; ISO

GO term: catalase activity
Catalysis of the reaction: 2 H2O2 = O2 + 2 H2O.
Identifier: GO:0004096
Synonyms: catalase reaction
Parent terms: is a peroxidase activity
